investment cone
Drosophila melanogaster, FlyBase phenotype annotations (phenotypic class, or the anatomical structure affected)

Genes whose perturbation gives this phenotype (44):
- lncRNA:TS1 (long noncoding RNA: testis-specific 1): lncRNA:TS1<KO> PMID:27516619
- mlt (mulet): mlt<G18151> PMID:23121292; mlt<G18151> PMID:22885996; mlt<1> PMID:22885996; 1 more
- lncRNA:CR45362 (long non-coding RNA:CR45362): lncRNA:CR45362<KO> PMID:33720346
- lncRNA:CR42859 (long non-coding RNA:CR42859): lncRNA:CR42859<KO> PMID:27516619
- Nap1 (Nucleosome assembly protein 1): Nap1<KO1> PMID:23454210
- asRNA:TS15 (antisense RNA:testis-specific 15): asRNA:TS15<KO> PMID:27516619
- nsr (novel spermatogenesis regulator): nsr<null> PMID:21203494
- jar (jaguar): jar<Hsp83.PH> PMID:16571671; jar<1> PMID:16571671
- lncRNA:CR44585 (long non-coding RNA:CR44585): lncRNA:CR44585<KO> PMID:27516619
- cmb (combover): cmb<KO> PMID:31391193; cmb<KO> PMID:40396915
- lncRNA:CR43852 (long non-coding RNA:CR43852): lncRNA:CR43852<KO> PMID:27516619
- t-Grip91 (testis-specific gamma-tubulin ring protein 91): t-Grip91<MI05374> PMID:34660584
- dj (don juan): dj<βTub85D.EGFP> PMID:16477641
- lncRNA:CR44371 (long non-coding RNA:CR44371): lncRNA:CR44371<KO> PMID:27516619
- Pif1A (PFTAIRE-interacting factor 1A): Pif1A<Z3-5009> PMID:35328431
- lncRNA:CR43282 (long non-coding RNA::CR43282): lncRNA:CR43282<KO> PMID:27516619
- mil (milkah): mil<hanabi-1> PMID:23454210
- asun (asunder): asun<f02815> PMID:19357193
- lncRNA:CR45727 (long non-coding RNA:CR45727): lncRNA:CR45727<KO> PMID:27516619
- fws (four way stop): fws<KG02853> PMID:27481842
- lncRNA:CR42858 (long non-coding RNA:CR42858): lncRNA:CR42858<KO> PMID:27516619
- ago (archipelago): ago<5-HA-2760> PMID:33875704
- lncRNA:CR43802 (long non-coding RNA:CR43802): lncRNA:CR43802<KO> PMID:27516619
- salto (salto): salto<1> PMID:30601696
- t-Grip84 (testis-specific gamma-tubulin ring protein 84): t-Grip84<MB07394> PMID:34660584
- yuri (yuri gagarin): yuri<F64> PMID:21126519
- spag4 (sperm-associated antigen 4): spag4<unspecified> PMID:20647369
- eIF4E5 (eukaryotic translation initiation factor 4E5): eIF4E5<B8a> PMID:36695474; eIF4E5<B8b> PMID:36695474; eIF4E5<D19a> PMID:36695474
- lncRNA:CR43414 (long non-coding RNA:CR43414): lncRNA:CR43414<KO> PMID:27516619
- lncRNA:TS26 (long noncoding RNA: testis-specific 26): lncRNA:TS26<KO> PMID:27516619
- lncRNA:CR44412 (long non-coding RNA:CR44412): lncRNA:CR44412<KO> PMID:27516619
- Dic61B (Dynein intermediate chain at 61B): Dic61B<f07138> PMID:22145020; Dic61B<c05439> PMID:22145020; Dic61B<ms21> PMID:22145020
- scat (scattered): scat<1> PMID:27481842
- lncRNA:CR43484 (long non-coding RNA:CR43484): lncRNA:CR43484<KO> PMID:27516619
- lncRNA:CR45542 (long non-coding RNA:CR45542): lncRNA:CR45542<KO> PMID:27516619
- eIF3m (eukaryotic translation initiation factor 3 subunit m): eIF3m<L> PMID:23913920
- mmm (missing minor mitochondria): mmm<MB04232> (decreased number) PMID:34822845
- sac (sterile affecting ciliogenesis): sac<MB11257> (decreased number) PMID:34822845
- lncRNA:CR44420 (long non-coding RNA:CR44420): lncRNA:CR44420<KO> PMID:27516619
- tous (testes of unusual size): tous<MB01614> (decreased number) PMID:34822845
- atlas (atlas): atlas<Δ> (spermatogenesis) PMID:34478447
- Lasp (lasp): Lasp<1> PMID:18655828
- Lis-1 (Lissencephaly-1): Lis-1<k11702> PMID:22764052
- gish (gilgamesh): gish<04895> PMID:19269340
